# mmu-miR-697

Organism: Mus musculus
Source: Enrichr library miRTarBase 2017
Set type: experimentally supported targets of a microRNA
Resource: http://mirtarbase.mbc.nctu.edu.tw/

Genes (15):
Spata4, Wtap, Dennd5b, Spag7, Ifnar1, Csmd1, Lars2, Tstd2, Nat8l, Atp5mc3, Csnk1g1, Slc25a16, Tacc1, Fign, Pdpk1
